Organism: Mus musculus
Source: MSigDB 2026.2.Mm, Mammalian Phenotype Ontology

Members (30):
Ahr Batf3 Bcl3 Ccr6 Cd207 Chd9 Csf1 Csf1r Flt3l Ftx Gpr183 Hbs1l Hpse Il10 Il2rg Il34 Itgb6 Jak3 Mfap2 Mgl2 Nfkb1 Nfkb2 Runx3 Slc15a3 Sppl2a
Stk4 Tgfb1 Tnfaip8l2 Tnfsf11 Ttc7

Gene set: MP_ABNORMAL_MYELOID_DENDRITIC_CELL_MORPHOLOGY
any structural anomaly of phagocytic cells of the myeloid lineage that capture antigens in the periphery and then migrate to the lymphoid organs and secrete cytokines to initiate immune responses
Exact source: MP:0006173
